# RNF144B

Organism: Homo sapiens
Source: miEAA, NPInter mature

microRNAs (2):
- hsa-miR-31-5p
- hsa-miR-573
